Relations of Homo sapiens EIF4ENIF1 in MSigDB transcription factor motif sets, through Pathway Commons

EIF4ENIF1 has its expression controlled by AR; HOXA9; HSF1; MEIS1; MYOD1; NF1; NR3C1; PAX4; PGR; REPIN1; TCF3; TFAP4.